Gout
Homo sapiens, DisGeNET, all sources

UMLS: C0018099
Class: Disease or Syndrome

Score 0.3 or more (9):
ABCG2, SLC2A9, CD14, IL1B, IL1RN, XDH, CARD8, ALPK1, ALDH16A1

Score 0.1 to 0.3 (174):
HPRT1, HNF1B, ZNF518B, ABCA1, ACVR2A, ALDH2, ANK1, APOE, ATP1A4, BDKRB2, CFTR, CLCNKB, CYP2C8, CYP2E1, EPB42, FGFR2, FRK, G6PC1, SLC37A4, GCKR, GTF3C2, H1-2, H1-6, HFE, HGF,
HLF, HNF4G, IGF1R, INHBC, INSR, KCNQ1, LRP6, MAP3K11, MPV17, MUC1, ORC4, SLC67A1-AS, OVOL1, PDE1C, PDZK1, PFKM, PKD2, PPARD, PPM1G, PRKCA, MAPK6, PRPS1, PTPRD, PYGM, MAP4K2,
RAB27B, RARB, RREB1, ATXN2, SLC4A1, SLC12A3, SLC17A1, SLC22A1, SPP1, SPTA1, SPTB, ABCC8, HNF1A, UMOD, VDR, H2AC6, H2AC4, H2BC4, H3C2, H4C3, H4C2, TPST1, ALDH1A2, SLC5A6, BAZ1B,
ZMYM6, BCL7B, NRXN2, MRPL33, BABAM2, ABCG1, SNX17, WDR1, SH2B3, SLC17A4, ABCC9, SLC17A2, H2AC5P, BAIAP2, TRIM38, KAT5, SCGN, POLR3C, SLC17A3, SLC22A7, CD160, NXPH4, GPN1, R3HDM2, MLXIP,
SLC4A1AP, FSTL4, CUX2, IFT172, FBXO22, TBL2, RNF115, MACROD1, SEC61A1, NRBP1, A1CF, MLXIPL, PRKAG2, SFMBT1, CNTN5, SHLD2, RBFOX1, BCAS3, DARS2, CARMIL1, SLC22A11, MEPE, TRIM54, ALX4, ZSCAN31,
FNDC4, SLC13A3, TRIM46, WNT5B, INHBE, QRICH2, RNASEH2C, SPATA31H1, ZNF512, AP5B1, UBE2Q2, SLC22A12, CLNK, ZNF513, NRG4, NIPAL1, FAM53A, LINC01010, NUDT17, KRTCAP3, SLC16A9, H2AC1, JAZF1, CNIH2, H2BC1,
NALCN, HNF1A-AS1, LINC02537, RAF1P1, LHFPL3, KRT8P26, OR7E35P, CRIP3, FAM86MP, LINC01460, VHRT, ALG1L3P, ADPGK-AS1, H2BC2P, MUC22, AADACL2-AS1, CT69, LINC01229, RFX3-DT, B4GALT1-AS1, PPM1K-DT, RELA-DT, NRXN2-AS1, H2BP5

Score below 0.1, mostly text-mined (22):
- CXCL8 (C-X-C motif chemokine ligand 8)
- BCL2 (BCL2 apoptosis regulator)
- CRP (C-reactive protein)
- HLA-B (major histocompatibility complex, class I, B)
- IL4 (interleukin 4)
- IL6 (interleukin 6)
- IL18 (interleukin 18)
- MT1B (metallothionein 1B)
- MTTP (microsomal triglyceride transfer protein)
- POMC (proopiomelanocortin)
- PRKG2 (protein kinase cGMP-dependent 2)
- S100A9 (S100 calcium binding protein A9)
- CCL2 (C-C motif chemokine ligand 2)
- MAP3K7 (mitogen-activated protein kinase kinase kinase 7)
- TGFB1 (transforming growth factor beta 1)
- TNF (tumor necrosis factor)
- NR2C2 (nuclear receptor subfamily 2 group C member 2)
- ADIPOQ (adiponectin, C1Q and collagen domain containing)
- SIRT1 (sirtuin 1)
- SLC40A1 (solute carrier family 40 member 1)
- CXCL16 (C-X-C motif chemokine ligand 16)
- IL33 (interleukin 33)
